Gene list: Scleroatonic muscular dystrophy
Species: Homo sapiens
Database: Enrichr library Rare Diseases GeneRIF ARCHS4 Predictions
Set type: genes associated with a disease
Resource: https://www.ncbi.nlm.nih.gov/gene/about-generif

Genes (200):
LAMA4, AFAP1, LOXL1, MYLK, FSTL1, IGFBP4, ECM1, ELN, RCN3, TLN1, FBLN2, PCDHGA12, COL5A2, GANAB, LTBP2, COL5A1, SLC39A7, CRIM1, BDKRB2, CKAP4, NFATC4, MRGPRF, PAMR1, LPAR1, JCAD,
LAMB1, ANGPTL2, WDR1, CLIC4, SPARC, CTHRC1, ISLR, TAGLN, FN1, SURF4, OSMR, EFEMP2, MAP4, MYH9, TPM2, POFUT2, STC2, CDC42EP1, KIRREL1, ZCCHC24, COL1A2, PRRX2, MYOF, CD248, CAVIN1,
RRAS, COL16A1, PDLIM7, FBN1, SH3PXD2A, TPM4, ADAMTS2, CCN1, FKBP10, PDGFRB, THY1, GALNT2, RRBP1, COL6A2, ABL1, CSPG4, COL6A1, CCND1, PCOLCE, ATP2B4, LGALS1, DKK3, EHD2, PLOD1, MMP14,
P3H3, CAPN2, CALU, B3GNT9, PODN, SMTN, THBS2, SERPINE2, GAS6, SELENON, COL6A3, GALNT5, CENPB, SCARF2, BCAR1, CD81, QSOX1, SYDE1, MMP2, SHC1, TIMP2, PTK7, SLC39A13, NBL1, PLOD3,
TNFRSF12A, EVC, TMEM119, WNT5B, NDST1, LASP1, MRC2, SERPINH1, SNX33, CDC42BPB, IGFBP6, FBLN5, NID2, C1R, TUBB6, VASN, ACTN4, ADGRA2, SSC5D, ITGB5, TGFB1I1, EMILIN1, MXRA5, VEGFC, CDH11,
MFGE8, PXDN, EXT1, CHPF, MARVELD1, MXRA8, DDR2, CREB3L1, CYB5R3, MYO1C, COL3A1, GREM1, ARHGEF17, CAV1, RHBDF1, CD151, FLNA, SEC61A1, COPZ2, NUCB1, LRRC59, CCDC80, BGN, RAB11FIP5, HEG1,
LAMC1, ITGBL1, RECK, NIBAN2, LMNA, NT5E, FKBP9, LTBP1, LOX, LRP1, LOXL2, SRPX, HDLBP, TRAM2, CNOT12, FRMD6, TNC, KANK2, GPC1, CRTAP, ITGB1, CALD1, COL4A2, COL1A1, SDF4,
LAMB2, TWIST2, CHPF2, ADAM33, NID1, PCDHGB5, BMP1, COL12A1, PARVA, CEMIP, SLC12A4, AEBP1, CLMP, CYTH3, SORBS3, TSPAN4, GNG12, ZNF469, ANKRD52, EPAS1, PRRX1, COL15A1, ACTN1, MYL9, ZC3H7B
